Organism: Xenopus tropicalis
Source: Alliance of Genome Resources disease annotations
Evidence codes: IEA electronic annotation

Associated genes (1):
- col4a1 (collagen, type IV, alpha 1): implicated via orthology, IEA based on COL4A1 (Hsa)

Disease: retinal arterial tortuosity
An artery disease characterized by pronounced tortuosity of second- and third-order retinal arteries with normal first-order arteries and venous system that has material basis in heterozygous mutation in the COL4A1 gene on chromosome 13q34.
Identifier: DOID:0111547
Synonyms: RATOR; retinal arteriolar tortuosity; RETINAL HEMORRHAGE WITH VASCULAR TORTUOSITY; tortuosity of retinal arteries
Parent terms: is a autosomal dominant disease; is a artery disease; is a retinal disease; is a Retinal Hemorrhage; is a Vascular Malformations
